# ATF3_HepG2_hg19_1

Organism: Homo sapiens
Source: Harmonizome dataset ENCODE Transcription Factor Binding Site Profiles
Set type: transcription factor binding site profile
Association: gene-transcription factor binding site profile associations by binding of transcription factor near transcription start site of gene in cell line
Measurement: transcription factor DNA-binding by ChIP-seq

Genes (2084):
SNORD105, EIF1, RAB3GAP2, SCPEP1, GNL3, METTL1, ARMC9, LZTFL1, RAB24, SART3, ASB13, EED, GLA, CNOT7, ZNF318, RPL31, SETD3, SCNM1, KLF7, CRTC1, CTNS, HPD, C1orf159, LOC93622, SNTA1,
DCAF1, CCT4, C8orf44, PDPR, BANP, NUBP2, U2SURP, AUTS2, NME1, SMPD4, GIT2, LOC100129917, XPNPEP3, AFG3L1P, RGL1, MAPRE1, TGFBRAP1, GLYR1, PDAP1, LRWD1, COPRS, UBN1, TNKS2, ATG5, TIGD1,
HAUS2, RBMXL1, TAF5, SPNS1, COQ5, WDR87, TWF1, ELOB, B3GNT2, MRPL24, LINC00652, RIMOC1, HSF2BP, B3GALNT2, YPEL5, PACRGL, GUSB, MIR564, DCUN1D3, LOC100506023, ATP6V1C1, BNIP3L, TRAPPC2L, TERF2, SIRAL1,
TXNL1, MARVELD3, STK25, ZZZ3, MRPL9, TTLL5, SLC35B1, ORMDL3, XPOT, PEX10, VMA12, ENKUR, DLG1, MAL2, CYP2S1, NEAT1, SPPL3, MAGOH, TUBGCP6, NUP214, SPATA2L, PPP4R1L, MIR1282, ARPC5, ZNF593,
FEM1A, HCFC2, EMC3, MCM2, CATSPERD, WDPCP, MIR611, TCN2, CLCN6, CDK11A, MTCH1, ACHE, IP6K1, WDR53, CDCA5, THNSL1, HSPH1, EDF1, DNAJB12, WNK1, RLF, MCOLN1, DEAF1, ATP6V1H, ZMYND12,
SSU72, SOCS4, SNORD104, MCUR1, CEP95, NDUFA10, PSKH1, PRPF39, FAAP100, HSPE1-MOB4, CTNNBL1, RNFT2, GSTZ1, MEF2B, TUG1, ELP3, SNRNP48, ST13, RIOK2, AK8, MITD1, RNF19B, PPFIBP2, SCLY, TMEM69,
AP4S1, SLC7A2, SPHK2, CCDC12, LYRM1, NCLN, RBM17, LSM4, LTBP2, WDHD1, HES4, BRMS1, TBC1D23, TMEM147, PLD6, AFDN, TNPO2, TSPEAR-AS2, NOL7, HMOX1, PHF13, PLA2G6, CBLL1, CORO7, PRORP,
POU2F1, MIR4449, ABCF2, PDK2, N4BP1, RAB29, KLHL12, CHEK1, HEATR3, CENPP, LRRC37A3, ZC3H18, CEP63, PTPN23, SEC61A1, DIAPH1, HEXA-AS1, ACTR1B, PPIL4, NACC1, GYG1, UTP25, CASP9, ZCRB1, AKAP1,
PPCS, FAM222B, AKIRIN2, RAB1A, COQ3, TTC28-AS1, MTERF3, MAP1LC3B, NDUFS6, ENTPD5, GLB1L, SLC25A38, NDUFA6, CYTH3, DYNLT2, MIR3917, G6PC3, SUB1, SHMT1, CCNT2, ODAD4, RPS28, OGDH, TSNAXIP1, SPTLC1,
RBM6, PPP1R15B, HPS1, TRMT1, ZFAND3, TMEM169, KAT8, MRFAP1L1, ETFDH, TBCEL, C2orf42, TRAP1, CEP192, CEBPA, WEE1, TIMM13, POP4, MTG1, CZIB, UBE2Q1, ZZEF1, SNORA50C, SMAD5-AS1, MMAA, PIGG,
AREL1, USP31, ZC3H11A, RAB22A, SIAH2, PHKG2, CPSF1, RRP1, MIR1236, RPL18, GSPT1, FAM174C, HACL2, MRM3, FBXO32, PIGU, MOB2, WWP2, MFHAS1, ZNF76, TOR2A, DHDDS, SLC7A11, CLN5, CSNK1G2,
NUP153, SMARCAD1, NRAS, DENND5B, POT1, CDH24, GNAI1, KIF3B, SLC35B2, LOC150776, GGA2, CLN6, ABCC3, GNL2, EIF4E2, ZNF576, PYCR2, CAPN15, PABIR1, CD164, LAPTM4B, SLC9D1, LDAH, GTF2H1, ZNF721,
GNB2, ZNF830, TRAPPC8, MED28, P4HB, RPN1, ATRIP, WDR90, LOC100288069, SLC35F6, TMEM237, VPS50, ANKS1A, MTG2, SLC35E1, TSR3, NOLC1, GNS, YAF2, USP8, PES1, HBP1, LOC100289361, FAHD2A, EGLN2,
USP9X, MIR663B, DHRS1, ZFP69B, LRRC57, RHBDD1, ORMDL1, SPG21, IGF1R, POLR3F, LONRF1, KMT2A, GDI2, CFAP410, CEP57L1, LOC100507564, TBX6, IER5, LUC7L2, EIF2S3, LRP10, AHI1, FKBP1A-SDCBP2, RAD23A, ASXL2,
THOC6, CWF19L1, ALDH2, FBXO33, EPRS1, LTAP1, ZGPAT, TMEM9B, IGF2R, SFRP4, RPSA, HSPD1, MRPS26, MTHFR, DCAF8, GMPR2, CFAP68, METTL25, ATG14, KIDINS220, SLC39A11, SEC13, GPBP1L1, LRRC40, LOC100379224,
NMD3, PPP1R7, MARCHF8, BIRC2, SSR3, HEMK2, PKN2, ATP5F1D, BIRC6, LMTK2, QTRT2, CUTA, GOLGA1, SKIC8, DNAAF1, ZFYVE26, AGAP1, CIDECP1, VCPIP1, FER, EML3, UBXN1, TBP, PSMD9, PSME3,
MAP2, GOLGA7, FDX2, SMPD3, SPSB3, ZNF304, ZNF653, BCL2L2, TRAK2, KATNAL1, RAB21, MYL12A, RPRD1B, COPE, ZBTB24, BMP2K, MTHFD2, SNORA78, VPS16, POP1, MCM7, DENND6A, ATIC, SNX5, NEK2,
JMY, LRRC14, STMN1, STK40, ANKRD1, CENPQ, SNX8, DNAAF19, SLC36A1, SCAF8, RPL8, LMNB1, FCSK, CLPB, MIOX, GAA, ATG4B, SNAI1, VSIG10L, BUB3, CCDC150, SUPT16H, MAPKAPK5-AS1, ZEB1-AS1, EXT2,
SDF4, ZNF783, CYB561D2, TMEM203, ABHD4, CCNYL1, RNASEK, PRDX6, TRIM11, ZCCHC3, MAX, CAPN7, RUSC1-AS1, COL6A4P1, STX1A, ABCA17P, RPS29, XRCC5, FYCO1, GTF3A, SLC25A10, KLHL28, PEF1, SGSH, RANBP6,
STAU1, APBB2, OR2A14, NDUFA7, C4orf33, BUD23, KANSL1L, BCL2L2-PABPN1, DRAM2, RPP38-DT, PCGF1, CHEK2, AKAP10, SMAD5, TOMM6, FBXL2, APP, PTDSS1, LCN10, SEPTIN3, OSTM1, CTDP1, TNNC1, PBRM1, NBR2,
FMC1, KIAA2013, ATP6V0E1, KHK, SRPRA, TRUB1, NSMCE2, LOC100270804, CLN3, ZNF614, KDM5A, SLC16A13, ZNF503-AS2, KBTBD6, CALR3, ROCK1P1, THUMPD1, TPD52L2, FBXO45, WBP2, OGDHL, GPKOW, NUDCD1, SNORA21, CWF19L2,
SRXN1, SDHC, UCKL1, POC1A, WDR6, ARL2, GALT, THRAP3, PPP2R3B, EFTUD2, ALDH7A1, EEF1G, HNRNPM, UBE2F, CLPSL2, ADNP2, LRIG3, VPS26A, MED6, VPS33A, IDUA, XPO1, KLHL22, CORO7-PAM16, FASTKD4,
SNAPC4, TRMT61A, UBAC1, HAGH, CNOT11, KAT5, BICD2, CPNE2, MRPS15, TRMT6, KAT7, DNM1, ERP29, CDC27, ADAM10, NDUFS5, CARD9, AUP1, PLEKHA1, SC5D, FDXACB1, GATB, PYCR1, EFNA1, RFT1,
MAPK3, NPRL2, MIR3190, AATF, ZNRF3, PC, REXO2, UXT, KIF15, SLC31A2, WSB2, FAM89B, RPS13, HSD11B1L, ITFG1, SH3BP5L, AP5S1, ZNF706, ARHGDIA, MAFG, GLMP, PRKAR2B, TRMO, CYB5D2, NAA30,
POLE3, SLC38A1, ZNF367, ANAPC13, U2AF2, FNDC8, LOC728613, DPH5, ZNF362, TSR2, CTDNEP1, SH2B3, DPH3, RABGGTA, CTC1, ZNF140, DNAJC30, ADO, CAP2, ADPGK, CACUL1, PPAN-P2RY11, PRMT9, DCPH1, SACK1G,
DNLZ, CCNA2, ATXN1L, METTL4, LONP1, AP2B1, HECTD1, GTPBP2, CNPPD1, RNH1, DDX11L2, XKR9, DOP1A, AP4M1, COG5, CDK4, CERS6, TFB1M, LARP7, CDC42EP1, STK4, ABITRAM, PELP1, LAMTOR1, AP5Z1,
KLHDC9, RHBDF1, TBCCD1, ZNF337, PTPN21, NOL8, IPO11, COMMD8, MFN2, FAM149B1, RHNO1, LINC01465, LATS2, ZNF862, EHMT1, NTHL1, NAGLU, MPHOSPH6, BACC1, DIP2B, UBQLN1, UNC79, SRSF2, KIAA1143, PITPNB,
NARS1, MIR4453HG, ADAR, MRPL36, SMYD4, SNX17, PLBD2, KLHDC4, XYLB, TTC1, TCF25, MIR4453, OAZ1, MARS1, SENP5, F3, C9orf78, LRP3, PDCD6, IFT74, NTMT1, XBP1, INTS5, ACSL3, EIF4G1,
XRN1, SAE1, PGS1, TDG, SIAH1, CC2D1B, ENTPD6, METAP1D, PGCKA1, SSR1, ERLIN2, USP14, KPNA3, FOSL2, HPS4, LEO1, CENPBD1P, GPX1, GRN, SETMAR, MRPS17, CUL3, MFSD1, ITFG2, TMEM170A,
PITPNC1, SHPK, DNAJB2, WDR7, NRDC, WIZ, NCAPH2, STRBP, ERCC5, FANK1, SCYL1, MIR193B, NEDD8-MDP1, KDM4C, COX4I1, ZC3H15, MFSD11, CANT1, C19orf44, CACTIN, TMEM116, ENO1-AS1, REV1, TOP3A, KRTAP10-6,
KDM4B, IPO13, HDAC4, AKR7A2, VPS11, MIR3928, PITHD1, ZNF143, CDCA4, CEPT1, ANKRD10, SMCR8, RANBP1, BOD1L1, ATP6V0D1, ATP6V0B, MRPS16, FOXM1, TNFAIP3, ABCF3, CTSD, ZFP91-CNTF, NR1D2, STRN, PPP6C,
MUL1, NDOR1, SIRT1, LINC00235, ALDH4A1, CIRBP-AS1, TMEM11, CEBPE, MYDGF, NDUFB10, ST3GAL5, GET4, FBXL18, HNRNPU, ENY2, HTATSF1, RPIA, SLC66A1, ZMAT2, RPL7L1, PRRC2C, CTU2, NUP93, LINC00273, RAB35,
PIERCE1, PFAS, USP32, CLPTM1L, NDUFB6, GUF1, SLC25A6, LACTB2, DTNBP1, VGF, CBX4, CIAO3, TRMT5, ZNF223, STK16, ADCY4, RBM15B, STRN3, NBR1, PLAA, CCDC146, PHF20L1, HPS5, ARC, EDC3,
DNAJB9, SUPV3L1, UBE3D, SAP30BP, ZBTB7A, CAHM, ZNF605, PRXL2A, SYNGAP1, SNRPE, SNORD110, CHMP1B, AP1G2, SLC25A33, TFPT, SPECC1, ARAP1, LMBR1, ATP6V0C, FEN1, ARHGEF16, POLDIP2, CAPN10, TRPM7, TRIAP1,
APTX, ORC6, MRPL15, CHAF1A, ZNF221, ATAD3A, TM2D2, SEPTIN7P9, ARMCX6, HIVEP1, SLC12A7, MAP4K1, FTL, DNAJC19, RRM1, ANKRD18DP, DANCR, FBXO15, NCOA3, ADI1, YARS1, EPG5, MIR4727, CDCA3, NUBPL,
NUCLEOLIN, EIF2B1, ZNF767P, AAMP, PSMB1, ACTMAP, MTHFD1L, FBXL5, THAP4, ZNF789, PRKD1, PCED1A, DCTN5, POLA2, ROM1, CEP290, UBE4A, SLC38A6, MYO9A, FAM229B, RNF111, TPRG1L, ADRA2B, PPAN, SERF2-C15ORF63,
EPCAM, TAF12, USP48, POLR1F, FAF1, ZFP91, CFAP263, ARMC5, ZNF354A, SPAG9, NSUN2, RECQL5, STK17B, PDF, GHITM, BLOC1S5, TUBA1C, RPL24, RPPH1, FLCN, TGDS, TRIB3, DOLK, LNPK, TERF2IP,
PIGP, VPS41, DYRK1A, FAHD1, ZNF26, MRFAP1, TNFRSF14, NAPB, MZF1, ZNF202, TTLL12, WDR4, ARRDC1-AS1, GALNT11, NEDD8, SERPINF1, PNPLA4, ENDOV, ATF1, UBE2J1, SEH1L, D2HGDH, EIF3K, ALS2, CCDC86,
PRELID1, LRRC59, NDE1, ZNF274, KLF10, VAMP3, NDC80, MRPS18C, ATG16L1, SMAD7, MITF, FANCD2, FUBP3, COMTD1, SMC3, PRKAR1B, CCN1, CDK2AP2, MRPL54, MAP3K7, DRC8, DUS3L, HEXB, EIF3A, RPL19,
NAA40, STC2, TRAPPC10, C19orf48P, GAK, ARHGAP12, ORAI1, PRKCE, NOC4L, ZNF526, ZNF815P, TAFAZZIN, TSFM, BBOF1, FAM168B, TOP1, TTI1, HSD17B14, ELOC, GAR1, PRPF6, ZNF2, MIMS1, MGAT5B, FITM2,
PDE7A, ACO2, RPS16, POLR1A, MIR4733, UBTD1, RAD50, TRMT10A, EIF3D, ATF4, GLOD4, TCEANC, JOSD1, HERPUD1, C9orf43, SERPINE1, NCBP3, C1orf35, QSOX2, CYCS, ABCB6, ROCK2, DHX33, RPL13A, SLC9B1,
BAX, CLEC16A, TRAPPC5, PIGK, ZFYVE28, BLOC1S5-TXNDC5, ZBTB40, TRMT44, MIR484, CRY1, BLOC1S1, ZNF778, TRPC4AP, SNAP29, MZT2B, RRAS, C6orf52, PDCD6IP, RRP1B, CDK7, HAUS5, DDX5, PPP1R3E, MBD5, DNAJB11,
RPL23, HSPE1, RDH14, GALNS, AP1G1, CNDP2, FKBP15, TTC33, FLJ30679, RMND1, ZNF426, C19orf25, UBAP2L, CEP250, UBR2, SCRIB, CENPK, LOC645513, EIF5A2, USP42, TMED10, SLC20A1, ECD, HIKESHI, PPP4R3A,
SNORA17B, ANKRD24, PCM1, RAD51D, SLC37A3, CEP162, ZBTB25, NOP56, METTL9, SLC39A1, PMS2, DDX11L10, SLC25A46, RFK, MALSU1, DEPDC7, RMC1, ANKRD17, KLC4, CLU, PPP5C, NSUN5, SLC43A1, TP53INP1, HAPSTR1,
LINS1, COMMD3-BMI1, XRRA1, GGCX, CDCA8, MTCH2, C7orf25, RALGAPA1, BHLHE40, E4F1, HS1BP3, MEGF9, AGTRAP, HDGFL2, EMC7, MIR3199-2, GMNN, TMEM214, ASPSCR1, RTF2, RPLP2, ZNF84, SNORA71E, ADPRS, ABCE1,
TBC1D5, PANK3, CAAP1, UBA52, CLCN7, DNAJC8, COQ7, KNDC1, MCM8, ZNF507, PPP1R27, NTAN1, ZBTB1, ADAMTS6, PTPN11, SNORD68, NAPA, FAM13B, FAU, TSLIG2, FKBP1A, RAET1K, MEAF6, SEPTIN2, XRCC1,
SH3BGR, RC3H2, GTF2I, RPP14, UBE4B, SCO2, SLC33A2, NOB1, DTD1, CALCOCO1, KLHL7, USF2, TRMT10C, KLC1, VMA21, ANAPC2, CTSB, EID2B, PWP1, CHD9, WDR62, PINK1, RANBP10, PRPF3, RNF141,
LAMTOR3, SSNA1, SNORA6, TPR, TMEM258, NPL, AIMP2, DUSP1, PARN, MED13, XPO4, XRN2, AFF4, GTPBP10, TPRN, ATP5MJ, FLJ42351, RAB3C, SYNRG, YTHDF1, HOXD1, PET117, ICE1, PTPDC1, RAD52,
EIF4E, TOPORS, OXNAD1, RPL13AP5, RFXAP, SLC25A51, CLSTN1, SEPTIN7P2, MCTS1, KAT6A, RPS2, SLC7A5P2, PTPRU, DNAAF5, SRSF11, UTP20, OSCAR, RBM18, WASHC2C, RNF185, HMGCL, RMDN3, MAD2L1BP, COMMD9, MORF4L1,
HCFC1R1, RANBP2, PCOTH, FAM234B, FCF1, S100A2, C4orf46, YBX1, MNT, LOC100294362, BNIP3, PRKN, FAM120B, RAB3IL1, ESRP2, AASDH, PI4KA, C9orf163, ZFAND2B, ACD, SF3B5, SLC1A4, LOC100287042, LOC100272217, ELOVL2,
RASIP1, ATP9B, NARF, RBBP6, PRDM4, ZNF10, ATAD3B, UBE2B, ANKRD31, DLX2, COA8, WDR18, SNORD46, TRAPPC3, GARS1, RPA1, ARFRP1, MIR4645, TTLL11, NXF1, DPY30, UTP18, MAGI2-AS3, TSC2, CHMP4A,
HES1, STXBP5, ZNF23, SMU1, MED20, PSMD14, DDX54, UBXN4, QKI, PINX1, ZNF79, DFFA, ADAM9, NEU1, WDR75, COMMD4, NUP188, GSK3A, DHX40, GTF2H3, SCAF1, DBI, STEEP1, MED13L, VAC14,
LOC652276, MBTD1, TRIM25, MIR1470, C19orf47, NOTUM, PURB, RAB8B, ZNF425, CCT6B, ORC4, BRD3, SOCS5, PUS1, ANKRD30BL, EIF4H, AIRIM, PEPD, ZNHIT6, ZNF460, SLC16A1, TRMT2A, SLC26A2, WDSUB1, CRLS1,
RNASEH2C, NEURL2, OSGEP, BOLA1, ZDHHC14, FBXW11, ZFAND2A, CFL2, SNORD55, PAFAH2, LOC644656, TRIR, AP1S2, SPCS2, AHI1-DT, PRKRIP1, TPGS1, LYSMD1, PIP4P1, ARMC6, KYAT3, EEF2, CENPT, ZNF225, BCAT1,
MIR3651, HSDL1, SGMS1, SNRPA, HCRT, CD63, RCCD1, SMNDC1, APEX1, PDCD7, SIRT6, DNASE1L1, NGDN, FAF2, SLC38A7, PHC3, DNTTIP1, JDP2, DMAC1, MRPL30, PHKB, GTF3C4, SNORA26, NAGK, SESN1,
ZFPL1, MIR3648-1, MIR3687-1, ETFA, ANKRA2, DLEU2, ATPAF2, ZMYM6, TMEM42, USP5, ALKBH4, TMEM192, GID4, PPP1R3D, VPS8, DDX18, UBR1, DNAJC16, TBL1X, RHEBL1, DNAJA3, MARF1, FASTKD1, CAMLG, MTDH,
BAP1, CTCF, CCDC124, GATC, TNFRSF12A, ADCK1, PIEZO1, ZNF268, MIR1292, PABPN1, CMIP, COMMD3, APOLD1, ATG3, PSMB6, NHLRC3, PNPO, CSTB, ISCU, RFC1, DNAJC17, RRAGB, BPTF, NUP50, PICALM,
ERG28, TEF, CWC25, PRECSIT, PIP4K2C, DDX28, MAFG-AS1, MAPT, PDSS2, HTRA2, TTI2, TRMT61B, APRT, KMT2D, GEMIN8, SRRD, RITA1, RABEP1, ZNF398, CYP20A1, MZT2A, AMDHD2, PMS1, NADK, CARS1,
ADAT3, C15orf40, MIR3191, RPS6KB2, PEMT, VPS4B, NDUFAF5, TIGD6, BLOC1S1-RDH5, MLST8, SIPA1L3, CMTR1, FKTN, TPP1, AIDA, NUDT9, CEBPB, SLC60A2, HBS1L, MGA, SNRPC, PPIG, C2orf76, SGO1, UQCC6,
DHX35, ZNF263, SLC26A11, POLR3A, TMED9, NCOA2, ELP1, FAM171A2, BAG5, MIR663A, TMEM80, ANLN, GGT6, ANXA6, RNF139, TIMM21, PTDSS2, TMC8, HCG18, ZNF786, DHRS12, C1orf174, CUL5, IARS1, CCDC90B,
HMGN2, COA7, AFDN-DT, BYSL, CDC34, NANP, MTX2, MRTFB, TTLL4, TASP1, ZNF628, UVRAG, GPS2, BUD31, DUS2, TRIM37, PIAS2, GTF3C2, PRMT3, SF3B1, ATP5MC1, ELP5, SNX16, ACTN4, MRPL4,
MICOS13, MMUT, UBAP2, HNRNPA3, CCDC174, TMEM175, DDX51, RECQL4, PXT1, DNAJC9-AS1, PARP2, MED27, SNORA84, SNIP1, LPXN, MRRF, GTF2A1, LOC391322, ABLIM2, NAT10, CLUH, ALDH3A2, GAPVD1, MIR153-1, SCARB2,
GET3, EIF1AY, MIR636, PTBP1, JOSD2, POLR3E, CMPK2, VPS13D, ZNF805, MIF4GD, PPHLN1, TPP2, SASH1, HECTD3, TMEM39A, SLC35D4, LPIN2, HNRNPD, DXO, SCNN1G, NEURL4, PSMB2, DAGLB, SNHG9, WASHC5,
SNORA17A, ZNHIT2, SLC25A13, BSG, ARL2-SNX15, OSER1, GCLC, GPR176, RAD18, ISL2, KIAA0513, NOAZFP, IRGQ, LOC100506469, LSM11, GNPTG, TAF11, CYP46A1, SENP3, SLC35A5, CDIP1, PAK1IP1, KIAA0232, PPP1R12C, PDHB,
TBC1D13, ABT1, TMEM230, NOL10, ALG13, SUPT4H1, SSBP1, MST1P2, PPP2R3C, B3GALT6, USP20, MLX, PDE6D, SIK3, SRD5A1, HELZ2, XRCC2, NCBP2, UROD, THAP5, GNPDA1, EIF2A, MKLN1, MIR4784, MGME1,
COXFA4L3, CA11, LOC63930, PRPF31, SAMD10, APLF, TSN, BRCA1, HSF2, ANGEL1, SGTA, REPIN1, ODC1, DNAJC11, SCAMP4, GABARAP, RNF151, NUTF2, POMT2, KIFBP, SEC16A, MTTP, RPUSD4, HOXA4, THOC1,
CCNK, MTSS2, KAT2A, U2AF1, MATCAP2, MRPL49, CCDC9, MMS19, NCOA6, ANAPC10, FBXL9P, MORC2, PIAS4, SPACA9, WASHC4, SKA1, LOC100506083, CTSA, MIR3124, PCIF1, RPP38, VPS35, NUP98, FBXW4, RHBDF2,
CCDC59, KLF11, NOP9, EXOC1, CLP1, INHBE, RNF166, TOGARAM1, SECISBP2, SNX6, TAPT1, ADIPOR1, WDR74, CDK11B, TMEM150A, MRPL2, VAPA, HEXA, AOPEP, NINJ1, BRD10, GUK1, PROSER1, PACRG, CDK8,
PTPRS, ZFYVE1, SPRING1, SCAMP3, ZGRF1, ORAI2, ZDHHC3, MYBL2, BRCA2, PHF5A, PANK4, MAGI2, NAF1, ZNF292, HSCB, SEC11C, IFT70A, MPC1, UBR4, RNMT, MCTS2, OTUD3, TSSC4, CBX6, HNRNPH2,
IRAG1-AS1, ACOX3, HSF4, RBM22, TMEM131, HDIP1, EIF2S2, CMTR2, SNORA64, UBE2F-SCLY, COPS8, DDX19A, SNF8, STX4, RRAGC, ZFP64, ZNF436, TMEM208, NRBP2, USP28, KCTD20, C8orf44-SGK3, TBL3, MDH1, ZFYVE19,
PHAF1, GIPC1, TTC3, FBXO48, ZEB1, DNPH1, HELQ, MAP2K1, ILF3, KMT5C, C8orf33, PDCD4, MED9, EEF1AKMT3, SLC71A2, SUMO3, NDUFA3, RAD17, RPUSD2, PGAP2, RBM42, OSBPL8, NDUFAB1, BET1, ESF1,
RAD51L3-RFFL, QTRT1, ZNF503, ADISSP, ERMARD, STRADB, DZANK1, ATXN3, RPL13, KDM6A, ANKRD12, DLX4, ZC3HAV1, DLAT, TSEN2, MIR4738, MIPEP, DDI2, PNKD, AP4E1, KDM3B, RNPS1, NISCH, WASHC2A, DNAJC13,
CHERP, PTMA, SNAPC5, NUP155, GNA13, GATD1, TUBE1, NAE1, DNTTIP2, CREBRF, OTUD1, FOXO3, TM9SF3, UQCRFS1, METTL22, THUMPD2, CCDC77, SKAP2, C1D, LETM1, KARS1, ZNF181, SHC2, KIF16B, SLC49A4,
PHF20, NELFA, KBTBD7, PDX1, DGCR8, IDH3B, DYM, HINFP, SUGP2, MAPKAPK5, TAF9, NFX1, DLG2, BIRC5, ASB7, FAABTP, MAGOHB, PABPC1, MAPK1, TBL1XR1, PTCD3, DCK, STK33, DEPDC1, LOC283922,
NCOA5, WDR43, SLC25A16, MRPL55, IPO8, RELB, ZNF554, ALG1, NIPSNAP2, FBXO10, STT3B, BTBD7, EMC8, PHF12, TMC7, CD320, NUP133, TEX10, CCNT1, KCTD5, FBXL14, NATD1, RNF146, DCUN1D2, DUSP3,
PRCC, DDX49, MIB2, RNASEH1, OAZ3, MICU1, SLC31A1, EXOSC7, MTHFSD, ZNF501, LAMP1, ANGPTL8, ARMC12, DYNLT2B, EIF2B4, FOXRED2, ABCA3, SRCIN1, MAP3K10, ATP6V1E1, RCE1, PREB, LOC285847, NPTN, MARVELD2,
EML4, SENP2, CHCHD3, SMIM11, CCDC191, SCLT1, CTU1, GPALPP1, RPS8, RETREG2, NF1, ARFGEF2, FBXO31, RALGAPA2, USP36, PDRG1, KPTN, UVSSA, FOXRED1, LCLAT1, IMPDH2, TOR3A, MIRLET7I, SDE2, TFEB,
PARD6A, MRPS2, FBXW7, PASK, SPRYD4, SNX13, DNAJC9, CREB3L4, EXOSC9, ZNF436-AS1, TBC1D20, TMTC3, SERP1, FNIP1, WFDC3, BDP1, NME1-NME2, ELAVL3, ODR4, TOMM7, PTOV1, ZNF444, PPP1R12B, SP5, ENO1,
SCARNA27, EIF1B, UTP15, NAGPA, MCRIP1, ATP6V1G1, S100PBP, RIDA, BRI3, PSTK, RIC1, DOHH, LOC284023, SNHG7, PLD3, PLEKHH3, DYNC1I2, SUMF1, TSNARE1, PECR, NDUFV1, TIMM44, DHRS13, PGBD4, VCPKMT,
TOLLIP, MBIP, NUFIP1, HSPBAP1, KLF16, JAK2, CHMP4B, ADGRG3, NOL6, TOM1, ZC3H3, CDADC1, ATG7, SLC35E3, SCFD2, CNOT1, RNF213, KCTD15, DGCR6L, NCKAP1, FBXW9, ZNF133, FDXR, MIR4665, SNHG11,
LOC100506713, EIF3B, NFE2L2, ACAD9, APBA3, CIZ1, DUS4L, MECR, UNK, CIRBP, TIMELESS, HMGXB3, MEX3D, HSPB9, DDX31, HDLBP, TXNIP, SCAP, SNORA80B, C15orf61, RNF114, TBC1D22A, THAP8, SRM, TMEM115,
SENP3-EIF4A1, GPSM2, RCAN1, DDIT3, CBFA2T2, BROX, LANCL2, BCL6, RBM33, DUSP8, NIPA2, SPG11, SLC38A2, LRPPRC, ANKLE2, GPT2, PPWD1, FAM47E, PRIM1, SLMAP, TBK1, PALB2, COCH, SLC35F5, ZNRD2,
DVL2, PLIN2, VPS37A, IQCC, MIR3199-1, MIEN1, GK, CENPW, LCA5L, LMF2, TMEM126B, TMX4, NPHP1, EFCAB13, RALBP1, RNASEK-C17orf49, IFRD2, MKS1, ST3GAL2, IRF9, PHF7, PPP3R1, SNORA52, RCBTB1, GAN,
RAD9A, CHLSN, EEF2K, BOD1, DDX23, PPIF, CDV3, MDN1, HAX1
